16705090-TableS2
Homo sapiens, Harmonizome dataset GeneSigDB Published Gene Signatures

Study: PMID:16705090
Link: http://genesigdb.org/genesigdb/signaturedetail.jsp?signatureId=16705090-TableS2
Set type: PubMedID
Association: gene-PubMedID associations by PubMedID of publication reporting gene signature
Measurement: association by data aggregation

Genes (316):
ABCD3, ABRACL, ADAM28, ADCY7, ADGRG6, ADGRL2, AHCYL1, AHI1, AIG1, AKAP12, ALDH9A1, ALG5, AMY1A, ANGEL2, ANGPT2, ANKRD10, APRT, ARF1, ARHGAP30, ARPC5, ARV1, ASAH1, ATF6, B4GALT3, BBS2,
BCAR3, BCL10, BIN3, BLK, BNIP3L, BPNT1, C1orf21, C1orf53, C6orf120, CACYBP, CAMSAP2, CCAR2, CCDC18, CCDC25, CCN2, CCNA1, CCT3, CD46, CD48, CDC14A, CDC73, CDH15, CEP43, CERS2, CETP,
CHD9, CHRM3, CHTOP, CIAPIN1, CLN5, CMTM3, CMTM4, CNIH4, CNOT7, COA6, COG8, COPA, COX20, COX4I1, CPAP, CRISPLD2, CRYL1, CSGALNACT1, CTSS, CYB5B, CYLD, DAOA, DAP3, DCPH1, DCTN6,
DDX19B, DDX28, DEDD, DEF8, DHRS12, DLEU1, DNAJB4, DNAJC15, DNTTIP2, DPEP2, DPM3, DR1, DUS2, EBPL, EEF1AKMT1, EEIG2, EGLN1, ELAPOR1, ENSA, ENTPD4, ESD, ESRP2, EVI5, FBXO25, FBXO31,
FCRL2, FDFT1, FHIP2B, FHOD1, FLAD1, FNTA, FTO, FUBP1, GABARAPL2, GBP2, GCLM, GGACT, GINM1, GLG1, GLMN, GLRX2, GNPAT, GOT2, GPALPP1, GPC6, GSR, GSTM1, GSTM2, GTF2F2, GTF2H5,
GTF3A, GUK1, H2AC19, H2AC25, HAX1, HBS1L, HEBP2, HGSNAT, HIPK1, HS2ST1, HSD17B7, HSF4, ILF2, INTS10, INTS9, IPO5, JMJD4, KARS1, KATNA1, KCNA3, KCNC4, KIAA0513, KIF13B, KLHL1, LAMTOR2,
LEPROTL1, LINC00467, LMO4, LPCAT2, LRIG2, LRP11, LRRC8C, LTAP1, LY9, LYPLAL1, MAP7, MDM4, MGST3, MINDY1, MIPEP, MOXD1, MPZL1, MRPL24, MRPS14, MRPS31, MSRA, MTARC2, MTF2, MTIF3, MTUS1,
MTX1, MYCBP2, N4BP2L1, NBEA, NBPF11, NDUFS2, NEK3, NFATC3, NLRC5, NOL3, NTPCR, NUDT15, NUDT7, NUP58, PCM1, PDCD2, PERP, PEX19, PFDN2, PHACTR2, PHF11, PHKB, PIGC, PLPP5, PNOC,
POLR1D, POLR2C, POLR3C, POMP, PPIAL4C, PPM1J, PPP1R15B, PPP2CB, PPP2R2A, PPP3CC, PRDX6, PRPF38B, PSEN2, PSMB4, PSMD4, PSME3IP1, PTBP2, PTPN22, R3HCC1, RAB4A, RABGAP1L, RABIF, RASSF5, RBM34, RBM8A,
RCOR3, RHOBTB2, RIPOR1, RNASEH2B, RNF166, RNPEP, RPL13, RSBN1, RSPH3, RSPRY1, RWDD3, SAP18, SARAF, SARS1, SCNM1, SDHC, SETD6, SF3B4, SFT2D2, SLAIN1, SLC16A1, SLC25A37, SLC30A1, SLC30A7, SLC35A3,
SLC39A1, SLC71A1, SLC7A6OS, SNAP47, SNAPIN, SNRPE, SNX9, SOD2, SORT1, SPART, SRP9, SSX2IP, STC1, STK24, STX7, STXBP5, SUGT1, SUSD4, TAGAP, TCF25, TCP1, TDRD3, TENT4B, TERF2, TERF2IP,
TFB1M, TIPRL, TK2, TLCD4, TMCO1, TMED5, TMEM167B, TNFRSF10A, TNFRSF10B, TNFRSF10D, TNKS, TOMM20, TPP2, TRIM11, TRIM33, TRMT13, TSC22D1, TSEN15, TSNAXIP1, TTLL7, TXNL4B, UBE2G1, UCHL3, UCK2, UFM1,
UTP4, VAMP4, VPS35, VPS37A, VPS4A, VTA1, VWA8, WDR47, WWOX, WWP2, ZDHHC2, ZMYM5, ZNF124, ZNF395, ZNF644, ZNF672
